Polyneuropathy
Homo sapiens, Enrichr library Jensen DISEASES

Set type: genes associated with a disease
Resource: http://diseases.jensenlab.org/

Genes (29):
- KIF1B (kinesin family member 1B)
- CNTN1 (contactin 1)
- TTR (transthyretin)
- EGR2 (early growth response 2)
- MTMR2 (myotubularin related protein 2)
- ALB (albumin)
- APCS (amyloid P component, serum)
- MPZ (myelin protein zero)
- PTPN13 (protein tyrosine phosphatase non-receptor type 13)
- ABHD12 (abhydrolase domain containing 12, lysophospholipase)
- MBTPS2 (membrane bound transcription factor peptidase, site 2)
- CD4 (CD4 molecule)
- GJB1 (gap junction protein beta 1)
- VEGFA (vascular endothelial growth factor A)
- CD79A (CD79a molecule)
- NGF (nerve growth factor)
- PNPLA6 (patatin like domain 6, lysophospholipase)
- MAG (myelin associated glycoprotein)
- PMP22 (peripheral myelin protein 22)
- CD40LG (CD40 ligand)
- RNMT (RNA guanine-7 methyltransferase)
- TYMP (thymidine phosphorylase)
- ARHGEF10 (Rho guanine nucleotide exchange factor 10)
- POLG (DNA polymerase gamma, catalytic subunit)
- TNF (tumor necrosis factor)
- MYOM2 (myomesin 2)
- GSN (gelsolin)
- MFN2 (mitofusin 2)
- NFASC (neurofascin)
